# succinylglutamate-semialdehyde dehydrogenase (NAD+) activity

Organism: Escherichia coli K-12
Source: Gene Ontology annotations
Aspect: molecular function
Evidence codes: IEA electronic annotation

Catalysis of the reaction: N-succinyl-L-glutamate 5-semialdehyde + H2O + NAD+ = N-succinyl-L-glutamate + 2 H+ + NADH.

Genes annotated directly (1):
- astD (aldehyde dehydrogenase): enables, IEA

Identifier: GO:0043824
Synonyms: succinyl glutamate-semialdehyde dehydrogenase activity
Parent terms: is a aldehyde dehydrogenase (NAD+) activity
